Transcription factor: NR6A1 (nuclear receptor subfamily 6 group A member 1)
Species: Homo sapiens
Database: ChEA3 tissue library, hematopoietic
Content: genes co-expressed with the factor in samples of this tissue

Co-expressed genes (300):
MIXL1, SPATA4, HIF3A, RP11-390C19.1, TPTE2, RP4-569D19.5, DDX39AP1, TCF23, AC006509.7, PCDHGA10, RP5-891H21.1, AF277315.19, SLC60A2P1, RP13-93L13.2, RP11-44M6.3, RP1-37N7.7, RPS12P10, RP11-483E23.12, RP11-536P16.11, CH17-184J24.5, GS1-388B5.8, AC005042.1, AC006499.9, AC007322.5, AC008622.1,
AC008641.1, AC011380.1, AC012363.1, AC016734.1, AC018902.1, AC022210.1, AC026449.1, AC055866.1, AC069499.1, AC073130.2, AC091304.1, AC098784.1, AC104581.1, AC105009.1, AC126407.1, AL049872.1, AL138751.1, AL158839.1, AL356135.1, AP001888.1, CR759815.1, CR847794.1, CT476828.15, CT476828.7, CT476828.8,
CTD-2031P19.4, GU182354.5, GU182358.3, HCG19P, IGHD1-1, IGHD1-14, IGHD1-20, IGHD1-26, IGHD1-7, IGHD1OR15-1A, IGHD1OR15-1B, IGHD2-21, IGHD4-11, IGHD4-17, IGHD4-23, IGHD4-4, IGHD4OR15-4A, IGHD4OR15-4B, IGHD5-12, IGHD5-18, IGHD5-24, IGHD5-5, IGHD5OR15-5A, IGHD5OR15-5B, IGHD6-13,
IGHD6-19, IGHD6-25, IGHD6-6, IGHD7-27, IGHV1OR16-2, IGHVIII-22-2, KRT18P53, NMTRS-TGA3-1, RP1-66C13.2, RP11-145M9.2, RP11-157B13.10, RP11-23E10.5, RP11-324E6.8, RP11-395E19.5, RP11-432M8.4, RP11-435I10.6, RP11-467N20.8, RP11-552E4.4, RP6-166C19.17, RP6-166C19.18, RP6-166C19.20, RP6-166C19.23, RPL41P5, TRBD1, TRDD1,
TRDD2, TRDD3, TSPY16P, USP9YP22, USP9YP24, WI2-1043J20.1, RP11-529J17.5, RP11-17E15.1, IGHVII-62-1, RP11-627K11.5, FXYD6P3, TSPY21P, AC087651.1, AC063956.1, AC063956.2, AC087499.8, CTD-2057D4.2, RP11-507A3.1, ELOCP13, RP5-1193P9.2, RP11-105L10.1, CT47A6, RP13-177J6.1, RP13-177J6.2, TRAPPC2P9,
CTD-2579N5.4, TSPY18P, TSPY19P, CH17-223I5.7, RP11-42I10.3, CYP3A137P, KRTAP9-11P, RP11-485B17.12, LRTM1, RP11-790L1.3, AL135842.1, AC006335.10, GU182354.3, DUX4L12, KRTAP5-14P, RP4-608O15.3, RP11-1236K1.11, AC010154.2, CTB-147N14.7, KSR1P1, RP11-492L8.1, REXO1L4P, AP000351.4, RP11-153F5.2, PRAMEF28P,
RPS27AP14, GU182353.5, RP11-568A7.1, RP6-166C19.12, RP6-166C19.13, RP6-166C19.15, RP6-166C19.16, RP6-166C19.19, RP6-166C19.21, RP11-564H18.1, SLC25A1P2, RP1-202I21.3, RP5-1014O16.9, RP11-932O9.3, GU182355.5, RP11-160K17.1, SLC13A5, ELOCP5, PLA2G12AP2, RP11-167H9.1, AC137527.2, RP1-232L24.5, ELOCP4, AC009947.2, RP11-657G5.2,
SCIN, RP11-373F14.2, CYP4A43P, RP11-1437A8.7, RP11-23E10.7, RP11-700E23.3, PIGR, RP1-138A5.2, RP5-901A4.5, CTC-457E21.7, CTD-2194M22.1, RP11-726G23.8, RCC2P2, GU182352.6, AGPAT5P1, AC004386.3, RP11-144A16.4, AC007557.5, RP1-209B9.2, USP9YP8, RP11-75A5.1, RP1-107N3.2, RP11-521D12.4, OR9G2P, RP11-450H5.4,
RP11-380I20.2, RP11-468N14.8, RP11-475F14.1, MTCO3P46, RP11-14J16.1, ELOCP17, RP11-148O7.2, CH17-184J24.3, CH17-184J24.4, CH17-220P3.1, CH17-220P3.2, CH17-220P3.3, RP11-366N18.2, TAAR7P, RP3-393B19.1, TRIM60P10Y, RP13-359K18.1, AC007274.5, IGHVIII-25-1, GABBR2, RP11-147B8.3, AC006445.1, AC009518.3, RP11-37O16.8, MTND5P22,
RP4-667H12.4, AC009121.1, WBP1LP5, MRPS17P3, RP11-121C1.1, CRPP1, CTD-2331H12.9, RP11-510N19.3, RBM22P7, RP5-1021I20.7, HLA-DQB3, HMGN1P34, IGKV3-34, IGHD2OR15-2A, IGHD2OR15-2B, AC007274.2, ELOCP11, ELOCP16, HLA-N, DEFB117, NDUFA5P7, RP11-575N15.1, REXO1L9P, ELOCP10, ELOCP34,
AL133475.1, RP11-484M3.5, HSPE1P24, TSPY24P, KRTAP5-7, GS1-388B5.6, RP13-34L8.8, MOGAT3, MTND1P1, RP11-295P22.3, RP11-1437A8.2, REXO1L5P, RP11-370P15.1, ARL5AP1, MEF2AP1, RP11-468N14.7, CYP2C59P, GAPDHP53, RP4-562D20.2, RP4-655L22.5, RP3-380C13.2, FGFR3P1, CXCL14, CTA-21C21.1, AC073465.2,
CH17-184J24.2, MTND4LP3, RP1-302D9.5, KRTAP20-1, RP11-809F4.4, RP11-163O19.3, LCE3B, OR5AQ1P, ZYXP1, RP11-232A1.2, RP11-468N14.3, OR7A18P, TEX28P1, TEX28P2, RP11-1J4.1, RBMY2XP, AC053503.2, MRPS16P3, RP1-300I2.3, AC007322.7, PTK2, AC010655.1, RP11-550A9.1, RP11-80N2.2, GS1-466O4.3
